TLX3 (T cell leukemia homeobox 3)
Homo sapiens, ChEA3 tissue library, colon

Content: genes co-expressed with the factor in samples of this tissue

Co-expressed genes (300):
NKX2-8, LHX2, PRAME, PUF60, CSAG2, HMX1, BOP1, RECQL4, ARHGAP39, TONSL, FSCN1, MAGEA4, GABRQ, ISYNA1, NKX6-1, C1QTNF4, DNAAF3, SPINDOC, MAGEA5P, SHISA8, CILP2, ELFN2, RP5-860F19.8, IRX4, SLC10A4,
GFPT2, LMX1B, OR7E62P, NPW, CSAG3, NALF2, ALX4, RP13-16H11.9, PPP2R2C, KHSRPP1, TNNT1, FARSA, FBXL16, PKN3, ZIC2, HCN4, MAGEA2, SULT4A1, RAC3, GPAT2, B4GALNT1, CTU2, GTPBP3, MAGEB2, CDT1,
KCNQ2, SHOX2, GSTM3P1, DIRAS1, KCNH3, GTSF1, RP1-85D24.1, CDCA5, PARP2, ARL14EPL, UBE2S, NACC1, CKS2, PABPC4, HOXC9, TRIM28, RPL8, PPRC1, SYT3, CHERP, NUP188, PAX2, GABRD, PTH2, HSF1,
TP73, SH2D5, MAGEA3, RASGEF1A, PNPLA5, SOX12, EXOSC4, RTN4RL2, CPNE7, PKMYT1, FOSL1, KLC2, PRRT4, STIP1, ABHD10, KHDC1L, FOXO1B, MEIOSIN, PRMT5, CHD5, RTN4RL1, UBE2O, OTX1, M1AP, SLC4A2,
LRFN1, AC026954.6, ATAD3A, RUMY3, CST6, ARHGEF19, RBMXL2, KLHL17, PLAC8L1, PLK1, TNPO2, KIF18B, AKAP12, TMEM201, RRP9, CFAP46, FOXM1, POMGNT2, GAL, HS3ST1, TMEM151A, IGFN1, PITX3, TUBG1, CDC20,
FOXD4, GNB3, KCNK13, INCENP, DKK1, VARS1, RP11-136B18.1, KREMEN2, CPSF1, RAD54L, ADGRL1, HBE1, GRIN2D, CPA4, ALYREF, MCIDAS, FASN, SNAPC4, EMC8, WNT3A, NELFA, RP11-11A9.1, KHSRP, RP11-546B8.6, PABIR2,
NOC2L, XAB2, GCSH, LARGE2, CCDC137, RNASEH2A, ALDH1A3, KRTAP2-4, TYMS, TAF9P3, CTD-2318O12.1, SLC22A31, RP11-793I11.1, MTHFD1L, DHX30, RPRML, HAS3, TMEM59L, FOXD4L4, SLC35F3, NME1, LAPTM4B, POLRMT, SYTL3, LINGO1,
ICAM5, TNNI3, PDP1, CDCA8, SETD1A, RP11-281P11.1, UNC13A, ESPL1, ACOT7, MACROH2A2, RP5-882O7.1, TRMT1, NTSR1, FBXO41, POLR3G, HGS, KRTAP2-5P, KPNA2, TK1, CPLX1, LMNB2, NMU, ATAD3B, SLC27A6, METRN,
KIFC1, NEIL2, BTG3, RP11-252A24.8, CFAP77, NOP2, MSLNL, PFAS, RARRES2P2, SCRIB, DHX37, PWWP3B, MCMBP, ANKRD19P, CTB-60B18.23, RNPS1, ASPNAT, BCL9L, TRAP1, PRPF8, HSP90AB1, NKX1-2, TSSK5P, CYP24A1, C2CD4C,
USP5, TUBB4A, GEMIN4, TMEM221, MLF2, ZNF503, RAD23B, STMN3, CHAMP1, CSF2RBP1, CDR2L, CCT3, AP3S1, WNT16, DMKN, CCDC124, MGAT5B, BYSL, GUCA1B, FRMD5, MAGEB17, NUP85, ADGRB2, EIF1AD, TACC3,
DNMT1, PAICS, WNT10B, ZNF142, SLC25A22, UTP4, SLC4A11, VENTXP5, FANCA, PTBP1, CTXN1, HMGA1, GCN1, KIF2C, DNAAF5, TICRR, AMH, SLC52A2, HIGD1AP4, CCT8, AKR1B1, ANKRD63, RP11-603B24.1, ACD, U2AF2,
MCM5, FAM24A, TWNK, HCFC1, DPH2, EMD, ATXN2L, TCOF1, POP1, QSOX2, SF3B2, CCNF, BRSK1, SMN1, GBX1, PDCD11, ANKRD13B, OR7E122P, PLEKHN1, TMEM132A, GPS1, HS6ST2, GTSE1, RP11-551L14.7, SMPD4
